# Micromelia

Organism: Homo sapiens
Source: DisGeNET, all sources
Class: Congenital Abnormality

Score 0.1 to 0.3 (102):
ACAN, COL2A1, HSPG2, ACP5, ACTB, ALPL, APC, BMPR1B, SERPINH1, CDKN1C, COL9A1, COL9A2, COL9A3, COL11A1, COL11A2, COMP, DHCR7, DHCR24, SLC26A2, DVL1, DVL3, EVC, EXT1, EXT2, FGFR3,
FGFR2, FLNB, FN1, FZD2, GLI1, GLI3, IDH1, IDH2, IHH, INPPL1, KIF22, LBR, LIFR, LRP4, MATN3, KMT2A, DDR2, PCNT, PDE4D, POLE, PRKAR1A, PTH1R, RAD21, RMRP, SHOX,
WNT5A, WNT7A, GDF5, SMC1A, SMC3, TRIP11, ADAMTS2, IFT140, KIAA0586, CUL7, GPC6, CD96, CRTAP, PUF60, CILK1, SLC35D1, EXOC6B, OBSL1, NIPBL, TCTN3, IFT172, PHGDH, IFT81, PSAT1, DONSON,
PAM16, NBAS, DYNC2LI1, DYM, DYNC2I1, SETD5, HHAT, HDAC8, ERGIC1, WDR35, IFT80, WDR19, TRPV4, DDRGK1, DYNC2H1, TTC21B, CCDC8, DYNC2I2, IFT43, ANTXR2, B3GALT6, EVC2, B3GLCT, CEP120, HYLS1,
KIF7, RNU4ATAC

Score below 0.1, mostly text-mined (2):
- FLNA (filamin A)
- CANT1 (calcium activated nucleotidase 1)

UMLS: C0025995
